positive regulation of C-C chemokine receptor CCR7 signaling pathway
Homo sapiens, Gene Ontology annotations

Any process that activates or increases the frequency, rate or extent of C-C chemokine receptor CCR7 signaling pathway.

Identifier: GO:1903082
Synonyms: positive regulation of C-C chemokine receptor CCR7 signalling pathway; up regulation of C-C chemokine receptor CCR7 signaling pathway; up regulation of C-C chemokine receptor CCR7 signalling pathway; up-regulation of C-C chemokine receptor CCR7 signaling pathway; up-regulation of C-C chemokine receptor CCR7 signalling pathway; upregulation of C-C chemokine receptor CCR7 signaling pathway
Parent terms: is a positive regulation of chemokine-mediated signaling pathway; is a regulation of C-C chemokine receptor CCR7 signaling pathway
Regulates: positively regulates C-C chemokine receptor CCR7 signaling pathway
Aspect: biological process
Evidence codes: IDA direct assay

Genes annotated directly (1):
- TREM2 (triggering receptor expressed on myeloid cells 2): involved in, IDA PMID:11602640
